Disease: folic acid deficiency anemia
Species: Danio rerio
Database: Alliance of Genome Resources disease annotations
Description: A nutritional deficiency disease that is characterized by a decrease in red blood cells due to lack of folate, has material basis in insufficient folic acid in diet, hemolytic anemia, alcoholism, and/or certain medicines.
Identifier: DOID:14026
Synonyms: folate-deficiency anaemia; folate-deficiency anemia; folate-deficient megaloblastic anaemia; folic acid deficiencies; folic acid deficiency; folic acid deficiency anaemia
Parent terms: is a anemia; is a Vitamin B Deficiency
Child terms with annotated genes: hereditary folate malabsorption (1)
Evidence codes: IEA electronic annotation

Associated genes (3):
- igf1 (insulin like growth factor 1): marker via orthology, IEA based on Igf1 (Rno)
- slc19a1 (solute carrier family 19 member 1): implicated via orthology, IEA based on folt-1 (Cel)
- slc19a3b (solute carrier family 19 member 3b): implicated via orthology, IEA based on folt-1 (Cel)

Further genes annotated to more specific terms (1):
- slc46a1 (solute carrier family 46 member 1)
